Organism: Homo sapiens
Source: Gene Ontology annotations
Aspect: biological process
Evidence codes: IEA electronic annotation; ISS sequence or structural similarity

Genes annotated directly (4):
- ARF1 (ARF GTPase 1): involved in, ISS
- CHRNA7 (cholinergic receptor nicotinic alpha 7 subunit): involved in, ISS (occurs in CA1 field of hippocampus; occurs in hippocampal neuron; occurs in postsynapse); IEA
- LGMN (legumain): involved in, IEA; ISS (occurs in apical dendrite; occurs in CA1 field of hippocampus) PMID:25326800
- PICK1 (protein interacting with PRKCA 1): involved in, ISS

Further genes annotated to more specific terms (24):
- ARC (activity regulated cytoskeleton associated protein)
- CDC42 (cell division cycle 42)
- CTNND2 (catenin delta 2)
- DIP2A (DIP2 acetate--CoA ligase A)
- DLG4 (discs large MAGUK scaffold protein 4)
- DOCK10 (dedicator of cytokinesis 10)
- DVL1 (dishevelled segment polarity protein 1)
- EPHB1 (EPH receptor B1)
- EPHB2 (EPH receptor B2)
- EPHB3 (EPH receptor B3)
- FYN (FYN proto-oncogene, Src family tyrosine kinase)
- IGF1R (insulin like growth factor 1 receptor)
- INSR (insulin receptor)
- ITGA3 (integrin subunit alpha 3)
- MTMR2 (myotubularin related protein 2)
- PAK3 (p21 (RAC1) activated kinase 3)
- PRNP (prion protein (Kanno blood group))
- PTEN (phosphatase and tensin homolog)
- SHANK1 (SH3 and multiple ankyrin repeat domains 1)
- SHANK3 (SH3 and multiple ankyrin repeat domains 3)
- TREM2 (triggering receptor expressed on myeloid cells 2)
- WASL (WASP like actin nucleation promoting factor)
- WNT7A (Wnt family member 7A)
- ZNF365 (zinc finger protein 365)

GO term: dendritic spine organization
A process that is carried out at the cellular level which results in the assembly, arrangement of constituent parts, or disassembly of a dendritic spine. A dendritic spine is a specialized protrusion from a neuronal dendrite and is involved in synaptic transmission.
Identifier: GO:0097061
Synonyms: dendritic spine organisation
Parent terms: is a postsynapse organization; is a neuron projection organization
Child terms with annotated genes: dendritic spine morphogenesis (17); dendritic spine maintenance (8)
